Organism: Homo sapiens
Source: Enrichr library GWAS Catalog 2025
Set type: genes mapped to variants associated with a trait
Resource: https://www.ebi.ac.uk/gwas

Genes (19):
AKAP9, APOC1, APOC2, APOC4, APOE, BCAM, CAMK2B, CCDC3, CLPTM1, CYTH3, MTERF1, NECTIN2, NUDCD3, OLFML1, OPTN, RELB, SYT9, TOMM40, USP42

Set: CEREBROSPINAL FLUID P-TAU LEVELS IN MILD COGNITIVE IMPAIRMENT
